Organism: Homo sapiens
Source: miEAA, GO Annotations indirect mature

microRNAs (2):
hsa-miR-148b-3p, hsa-miR-513a-3p

microRNA set: choriogonadotropin hormone binding (GO:0038106)
